Disease: Normosmic congenital hypogonadotropic hypogonadism
Species: Homo sapiens
Database: Orphanet rare diseases and associated genes
Identifier: ORPHA:432
Parent terms: is a Isolated congenital hypogonadotropic hypogonadism

Associated genes (19):
- CHD7 (chromodomain helicase DNA binding protein 7): disease-causing germline mutation(s), PMID:18834967
- DUSP6 (dual specificity phosphatase 6): disease-causing germline mutation(s), PMID:23643382
- EMX2 (empty spiracles homeobox 2): disease-causing germline mutation(s), PMID:41765865
- FGF17 (fibroblast growth factor 17): disease-causing germline mutation(s), PMID:23643382
- FGF8 (fibroblast growth factor 8): disease-causing germline mutation(s) (loss of function), PMID:18596921 PMID:20463092
- FGFR1 (fibroblast growth factor receptor 1): disease-causing germline mutation(s) (loss of function), PMID:17235395
- GNRH1 (gonadotropin releasing hormone 1): disease-causing germline mutation(s), PMID:20887715 PMID:20389089
- GNRHR (gonadotropin releasing hormone receptor): disease-causing germline mutation(s) (loss of function), PMID:22918878
- HS6ST1 (heparan sulfate 6-O-sulfotransferase 1): disease-causing germline mutation(s) (loss of function), PMID:21700882
- KISS1 (KiSS-1 metastasis suppressor): disease-causing germline mutation(s) (loss of function), PMID:22335740
- KISS1R (KISS1 receptor): disease-causing germline mutation(s) (loss of function), PMID:21193544
- NHLH2 (nescient helix-loop-helix 2): disease-causing germline mutation(s), PMID:35066646
- NSMF (NMDA receptor synaptonuclear signaling and neuronal migration factor): disease-causing germline mutation(s)
- PROK2 (prokineticin 2): disease-causing germline mutation(s) (loss of function), PMID:17959774 PMID:18682503
- PROKR2 (prokineticin receptor 2): disease-causing germline mutation(s) (loss of function), PMID:18682503
- SPRY4 (sprouty RTK signaling antagonist 4): disease-causing germline mutation(s), PMID:23643382
- TAC3 (tachykinin precursor 3): disease-causing germline mutation(s) (loss of function), PMID:19079066
- TACR3 (tachykinin receptor 3): disease-causing germline mutation(s) (loss of function), PMID:19079066
- WDR11 (WD repeat domain 11): disease-causing germline mutation(s), PMID:20887964
